Phenotype: abolished cell population growth on uracil nitrogen source
Species: Schizosaccharomyces pombe
Database: PomBase single-locus phenotype annotations
Description: A vegetative cell population growth phenotype in which a cell population does not grow in a medium containing uracil as the nitrogen source.
Identifier: FYPO:0004391
Synonyms: abolished vegetative cell population growth on uracil nitrogen source; cell population growth on uracil nitrogen source abolished
Parent terms: is a abolished vegetative cell population growth

Genes whose perturbation gives this phenotype (2):
- toe1 (protein toe1): toe1delta (deletion, cell growth assay) PMID:23695302
- uck2 (uracil phosphoribosyltransferase): uck2delta (deletion, cell growth assay) PMID:23695302
